regulation of release of sequestered calcium ion into cytosol (GO:0051279)
Homo sapiens, miEAA, GO Annotations indirect mature

microRNAs (105):
hsa-let-7a-2-3p hsa-let-7b-5p hsa-let-7e-5p hsa-let-7g-3p hsa-miR-1178-5p hsa-miR-122-5p hsa-miR-1227-3p hsa-miR-1228-3p hsa-miR-1233-5p hsa-miR-127-5p hsa-miR-1293 hsa-miR-1305 hsa-miR-1306-5p hsa-miR-130b-5p hsa-miR-148b-3p hsa-miR-15a-5p hsa-miR-15b-5p hsa-miR-16-5p hsa-miR-185-5p hsa-miR-18a-5p hsa-miR-192-3p hsa-miR-192-5p hsa-miR-195-5p hsa-miR-1972 hsa-miR-200a-3p
hsa-miR-2116-3p hsa-miR-215-5p hsa-miR-2278 hsa-miR-2355-3p hsa-miR-23b-3p hsa-miR-2467-5p hsa-miR-27b-3p hsa-miR-297 hsa-miR-3183 hsa-miR-320a-3p hsa-miR-328-3p hsa-miR-335-3p hsa-miR-335-5p hsa-miR-342-3p hsa-miR-3606-3p hsa-miR-3662 hsa-miR-3665 hsa-miR-3674 hsa-miR-3677-5p hsa-miR-3928-5p hsa-miR-3944-5p hsa-miR-3974 hsa-miR-424-5p hsa-miR-4275 hsa-miR-4433b-5p
hsa-miR-4483 hsa-miR-4501 hsa-miR-4514 hsa-miR-4524b-3p hsa-miR-455-5p hsa-miR-4639-3p hsa-miR-4646-3p hsa-miR-4690-5p hsa-miR-4692 hsa-miR-4695-5p hsa-miR-4701-5p hsa-miR-4723-3p hsa-miR-4736 hsa-miR-4753-3p hsa-miR-4761-5p hsa-miR-4797-5p hsa-miR-486-5p hsa-miR-491-3p hsa-miR-497-5p hsa-miR-498-5p hsa-miR-4999-5p hsa-miR-501-3p hsa-miR-502-3p hsa-miR-502-5p hsa-miR-513a-3p
hsa-miR-513c-3p hsa-miR-517a-3p hsa-miR-517c-3p hsa-miR-541-3p hsa-miR-561-5p hsa-miR-567 hsa-miR-586 hsa-miR-588 hsa-miR-615-3p hsa-miR-647 hsa-miR-654-5p hsa-miR-6769a-5p hsa-miR-6769b-3p hsa-miR-6769b-5p hsa-miR-6778-5p hsa-miR-6800-3p hsa-miR-6806-3p hsa-miR-6808-5p hsa-miR-6817-3p hsa-miR-6823-5p hsa-miR-6838-5p hsa-miR-6845-3p hsa-miR-6873-3p hsa-miR-6893-5p hsa-miR-7110-3p
hsa-miR-7703 hsa-miR-877-3p hsa-miR-92a-2-5p hsa-miR-92a-3p hsa-miR-940
